# NONHSAG043233

Organism: Homo sapiens
Source: miEAA, NPInter mature

microRNAs (1):
- hsa-miR-199b-5p
